Organism: Homo sapiens
Source: GeneSigDB
Tissue: Kidney
Study organism: Human
Platform: Custom cDNA Array
Source paper: PMID 15231654, Table11

Genes (45):
- AKAP9 (A-kinase anchoring protein 9)
- AQP1 (aquaporin 1 (Colton blood group))
- ATP2C1 (ATPase secretory pathway Ca2+ transporting 1)
- CCN3 (cellular communication network factor 3)
- CD151 (CD151 molecule (Raph blood group))
- CIT (citron rho-interacting serine/threonine kinase)
- CLDN5 (claudin 5)
- CLU (clusterin)
- CTSC (cathepsin C)
- CYB5R1 (cytochrome b5 reductase 1)
- DNAJC3 (DnaJ heat shock protein family (Hsp40) member C3)
- DUSP8 (dual specificity phosphatase 8)
- EEA1 (early endosome antigen 1)
- ELK4 (ETS transcription factor ELK4)
- ENDOG (endonuclease G)
- FADS3 (fatty acid desaturase 3)
- FKBP4 (FKBP prolyl isomerase 4)
- GRP (gastrin releasing peptide)
- HEY1 (hes related family bHLH transcription factor with YRPW motif 1)
- HIC2 (HIC ZBTB transcriptional repressor 2)
- HSPA1A (heat shock protein family A (Hsp70) member 1A)
- HSPA1B (heat shock protein family A (Hsp70) member 1B)
- HSPA1L (heat shock protein family A (Hsp70) member 1 like)
- INSM1 (INSM transcriptional repressor 1)
- JTB (jumping translocation breakpoint)
- KCNJ10 (potassium inwardly rectifying channel subfamily J member 10)
- MAPKAPK2 (MAPK activated protein kinase 2)
- MOCS3 (molybdenum cofactor synthesis 3)
- MPP3 (MAGUK p55 scaffold protein 3)
- MRPL23 (mitochondrial ribosomal protein L23)
- PCBP2 (poly(rC) binding protein 2)
- PER3 (period circadian regulator 3)
- PFKL (phosphofructokinase, liver type)
- POLR2I (RNA polymerase II subunit I)
- PSG11 (pregnancy specific beta-1-glycoprotein 11)
- RET (ret proto-oncogene)
- RPL4 (ribosomal protein L4)
- S100A10 (S100 calcium binding protein A10)
- SCARA3 (scavenger receptor class A member 3)
- SCHIP1 (schwannomin interacting protein 1)
- SDK1 (sidekick cell adhesion molecule 1)
- SLC16A3 (solute carrier family 16 member 3)
- SUPT5H (SPT5 homolog, DSIF elongation factor subunit)
- SYMPK (symplekin scaffold protein)
- SYN1 (synapsin I)

Signature: Kidney_Myers04_59genes
Table 1 Genes differentially expressed in response to RET isoforms and for which a protein of known or predicted function has been defined Genes with known or predicted roles in stress response are indicated in bold. Gene names represent the most current designations according to the Human Genome Organization (HUGO) Gene Nomenclature Committee (www.gene.ucl.ac.uk/nomenclature/). Identification of one or more potential HSEs within the proximal promoter of each gene is indicated (+). Data are sorted on the ratio of gene expression in the presence of RET9 over RET51 or RET-ve. Average ratios represent the total available data and may not demonstrate a two-fold difference in expression overall. However  within this data set for each gene  a minimum of three spots did show a two-fold expression difference. All of the genes shown had a significant difference in expression (P < 0.1) based on paired t tests of log-transformed data.
